# Ipo7

Organism: Mus musculus
Source: miEAA, NPInter mature

microRNAs (3):
mmu-miR-199b-3p, mmu-miR-383-5p, mmu-miR-199a-3p
